Gene set: transcription cofactor activity
Species: Homo sapiens
Database: Harmonizome dataset GO Molecular Function Annotations 2015
Description: Interacting selectively and non-covalently with a regulatory transcription factor and also with the basal transcription machinery in order to modulate transcription. Cofactors generally do not bind the template nucleic acid, but rather mediate protein-protein interactions between regulatory transcription factors and the basal transcription machinery. (Gene Ontology, GO_0003712)
Link: http://amigo.geneontology.org/amigo/term/GO:0003712
Set type: molecular function

Genes (513):
ABRA, ABT1, ACTL6A, ACTL6B, ACTN1, ACTN2, ACTN4, AEBP1, AEBP2, AIP, AJUBA, ALX1, ANKAR, ANKRA2, ANKRD1, APEX1, ARHGAP35, ARID1A, ARID1B, ARID5B, ARL2BP, ARNT, ASXL1, ATF2, ATF3,
ATF5, ATF6, ATF7IP, ATN1, ATXN7L3, BASP1, BATF3, BCL10, BCL11A, BCL9L, BCOR, BEND6, BHLHE40, BHLHE41, BIRC2, BRCA1, BRD7, BRDT, BTG1, C1D, C1QBP, CALCOCO1, CARM1, CASP8AP2, CBFA2T2,
CBFA2T3, CBFB, CBX4, CCAR1, CCDC62, CCND1, CCNE1, CD3D, CDK7, CDX2, CDYL, CEBPA, CIITA, CIRSR, CITED1, CITED2, CITED4, CNOT2, COPS2, COPS5, CREB1, CREBBP, CREG1, CRYM, CTBP1,
CTBP2, CTCF, CTNNB1, DAXX, DCAF6, DCC, DDIT3, DDX1, DDX17, DDX5, DDX54, DMAP1, DNMT3B, DR1, DRAP1, DTX1, DYRK1B, E2F6, E2F7, E2F8, E4F1, ECD, EDF1, EID1, ELANE,
ELF3, ELK3, ELK4, ENO1, ENY2, EP300, ERF, ESR2, ESRRB, FEV, FGF2, FHL2, FHL5, FOXH1, FOXP3, FUS, GABPA, GATA3, GATA4, GLMP, GMEB1, GMEB2, GMNN, GPS2, GRIP1,
GTF2A1, GTF2A1L, GTF2A2, GTF2F1, HAND1, HAND2, HCFC1, HCFC2, HDAC1, HDAC3, HDAC4, HDAC5, HDAC7, HDAC9, HDGF, HELZ2, HES6, HEYL, HINFP, HIPK2, HIRA, HMGA1, HOMEZ, HOXC6, HR,
HSBP1, HSF2, HSF4, HTATIP2, ID3, ID4, IL31RA, ING4, IRF3, ISL1, JADE1, JAZF1, JMY, JUN, JUNB, JUND, JUP, KAT2A, KAT2B, KAT5, KAT6A, KCNIP3, KCTD1, KDM1A, KDM5A,
KDM5B, KLF12, KLF7, KMT2E, KMT5A, LDB1, LDB2, LHX1, LHX9, LIMD1, LMCD1, LOXL2, LPIN1, LPIN2, LPIN3, LPXN, MAGED1, MAK, MAML1, MAML2, MAML3, MAP3K10, MAX, MBD1, MCIDAS,
MECP2, MED1, MED10, MED11, MED12, MED12L, MED13, MED13L, MED14, MED15, MED16, MED17, MED18, MED19, MED20, MED21, MED22, MED23, MED24, MED26, MED27, MED30, MED31, MED4, MED6,
MED7, MED8, MED9, MEF2A, MEIS2, MMS19, MNT, MRTFA, MRTFB, MSC, MSX2, MTA1, MTDH, MTF1, MUC1, MXD1, MXD4, MXI1, MYBBP1A, MYCBP, MYOCD, MYOD1, MYSM1, N4BP2L2, NAB2,
NANOG, NCOA1, NCOA2, NCOA3, NCOA4, NCOA6, NCOA7, NCOR1, NCOR2, NEUROD1, NEUROD2, NEUROG3, NFATC4, NFE2, NFE2L1, NFE2L3, NFIL3, NFKB2, NFKBIB, NFKBIZ, NFYC, NKX2-2, NKX2-5, NMI, NOC2L,
NPAT, NPM1, NR0B1, NR0B2, NR1D1, NR1H3, NR1H4, NR1I2, NR1I3, NR2C2, NR2F1, NR2F2, NR5A1, NRG1, NRIP1, NSD1, OLIG3, PARK7, PAWR, PBXIP1, PCBD1, PDLIM1, PER2, PEX14, PFDN5,
PHF12, PHF2, PIAS1, PIAS2, PIR, PITX2, PKN1, PLRG1, POU1F1, POU2AF1, POU3F1, POU3F2, PPARD, PPARG, PPARGC1A, PPARGC1B, PPP1R13L, PPRC1, PQBP1, PRDM16, PRDM8, PRKCB, PRMT2, PRMT5, PROX1,
PRPF6, PRRX1, PSMC3, PSMC3IP, PSMC5, PSMD9, PTPN14, PUS1, RAD54L2, RAN, RAP2C, RARA, RB1, RBBP8, RBFOX2, RBPMS, RCOR2, RELB, RFXANK, RFXAP, RIPK3, RLIM, RNF14, RNF20, RNF4,
RUNX1T1, RXRA, RXRB, RYBP, SAP130, SAP18, SAP30, SCAI, SCAND1, SERTAD2, SETD3, SF1, SFMBT1, SIAH2, SIN3A, SIN3B, SIRT1, SIX3, SKI, SKOR1, SKOR2, SLC26A3, SLC30A9, SMARCA2, SMARCA4,
SMARCB1, SMARCC1, SMARCC2, SMARCD1, SMARCD2, SMARCD3, SMARCE1, SMYD1, SND1, SNW1, SOX10, SOX11, SOX12, SOX17, SOX3, SOX4, SP100, SP4, SPEN, SRA1, SRCAP, SRSF2, SS18, SSX1, SUB1,
SUFU, SUPT20H, SUPT20HL2, SUPT3H, SUPT7L, TADA1, TADA2A, TADA3, TAF1, TAF10, TAF11, TAF13, TAF4, TAF5L, TAF6L, TAF7, TAF7L, TAF9, TAF9B, TBL1X, TBL1XR1, TBL1Y, TBPL1, TBX15, TBX18,
TBX20, TCERG1, TCF20, TCF3, TCP10L, TDG, TDP2, TDRD3, TFAP2A, TFAP2B, TFAP4, TFB2M, TFCP2L1, TFDP1, TFDP2, TFEC, TGFB1I1, TGIF1, THRAP3, THRB, TLE1, TLE2, TLE4, TLE5, TMF1,
TOB1, TONSL, TP53BP1, TRERF1, TRIB3, TRIM22, TRIM24, TRIM28, TRIM32, TRIP11, TRIP13, TRIP4, TRRAP, TSG101, UBE2L3, UBE3A, UBP1, URI1, USP16, USP21, USP22, UTF1, UXT, VGLL1, VGLL2,
WBP2, WDR77, WNT3A, WNT4, WTIP, WWC1, WWOX, WWTR1, YAF2, YAP1, YBX3, YWHAB, YY1, ZBTB32, ZCCHC12, ZEB1, ZFPM2, ZFX, ZHX1, ZHX2, ZHX3, ZMIZ2, ZMYND11, ZMYND8, ZNF136,
ZNF212, ZNF274, ZNF281, ZNF366, ZNF593, ZNF662, ZNF667, ZNF671, ZNF710, ZNF763, ZNF85, ZNF865, ZSCAN1
